Organism: Homo sapiens
Source: DSigDB
Evidence: kinase inhibitor profiling, MRC panel

Targets (31):
- AURKA (aurora kinase A): 15.0% of control activity at 1.00uM; 2.0% of control activity at 10.00uM
- BRSK1 (BR serine/threonine kinase 1): 8.0% of control activity at 10.00uM
- BRSK2 (BR serine/threonine kinase 2): 11.0% of control activity at 10.00uM
- CAMKK2 (calcium/calmodulin dependent protein kinase kinase 2): 9.0% of control activity at 1.00uM; 5.0% of control activity at 10.00uM
- CHEK1 (checkpoint kinase 1): 12.0% of control activity at 10.00uM
- CHEK2 (checkpoint kinase 2): 3.0% of control activity at 1.00uM; 3.0% of control activity at 10.00uM
- CLK2 (CDC like kinase 2): 14.0% of control activity at 1.00uM; 3.0% of control activity at 10.00uM
- EPHA4 (EPH receptor A4): 13.0% of control activity at 10.00uM
- EPHB1 (EPH receptor B1): 7.0% of control activity at 10.00uM
- ERBB4 (erb-b2 receptor tyrosine kinase 4): 7.0% of control activity at 10.00uM
- FGFR1 (fibroblast growth factor receptor 1): 10.0% of control activity at 1.00uM; 2.0% of control activity at 10.00uM
- FLT1 (fms related receptor tyrosine kinase 1): 12.0% of control activity at 10.00uM
- IGF1R (insulin like growth factor 1 receptor): 4.0% of control activity at 1.00uM; 3.0% of control activity at 10.00uM
- IRAK1 (interleukin 1 receptor associated kinase 1): 12.0% of control activity at 10.00uM
- JAK2 (Janus kinase 2): 8.0% of control activity at 10.00uM
- LCK (LCK proto-oncogene, Src family tyrosine kinase): 7.0% of control activity at 10.00uM
- MAP3K7 (mitogen-activated protein kinase kinase kinase 7): 15.0% of control activity at 10.00uM
- MAP3K9 (mitogen-activated protein kinase kinase kinase 9): 8.0% of control activity at 10.00uM
- MARK1 (microtubule affinity regulating kinase 1): 13.0% of control activity at 10.00uM
- MARK2 (microtubule affinity regulating kinase 2): 6.0% of control activity at 10.00uM
- MARK3 (microtubule affinity regulating kinase 3): 7.0% of control activity at 10.00uM
- MINK1 (misshapen like kinase 1): 13.0% of control activity at 10.00uM
- NUAK1 (NUAK family kinase 1): 10.0% of control activity at 1.00uM; 3.0% of control activity at 10.00uM
- PHKA2 (phosphorylase kinase regulatory subunit alpha 2): 6.0% of control activity at 1.00uM; 2.0% of control activity at 10.00uM
- PRKD1 (protein kinase D1): 12.0% of control activity at 10.00uM
- PTK6 (protein tyrosine kinase 6): 5.0% of control activity at 10.00uM
- RPS6KA1 (ribosomal protein S6 kinase A1): 14.0% of control activity at 1.00uM; 8.0% of control activity at 10.00uM
- RPS6KA3 (ribosomal protein S6 kinase A3): 15.0% of control activity at 10.00uM
- TEK (TEK receptor tyrosine kinase): 5.0% of control activity at 10.00uM
- TSSK1B (testis specific serine kinase 1B): 10.0% of control activity at 1.00uM; 8.0% of control activity at 10.00uM
- YES1 (YES proto-oncogene 1, Src family tyrosine kinase): 13.0% of control activity at 1.00uM; 3.0% of control activity at 10.00uM

Compound: TAE684
